Organism: Homo sapiens
Source: Harmonizome dataset Roadmap Epigenomics Cell and Tissue Gene Expression Profiles
Set type: cell type or tissue
Association: gene-cell type or tissue associations by differential expression of gene across cell types and tissues
Measurement: gene expression by RNA-seq

High expression (941):
PLB1, NEU1, DNASE1, SLC17A5, RARS2, ZNF223, LCMT1, SLC7A9, GNS, HEXB, CTSA, NHLRC3, PHLPP2, BMP2K, AMACR, SUMF2, C1QTNF3, MAMDC4, PSEN1, CUBN, SLC46A3, GLA, SLC26A2, LGMN, NAPEPLD,
TDP2, MAGI3, SLC35A3, PAQR3, GOLIM4, TMEM236, DGCR6, ERBIN, ZNF160, CDHR2, CCDC152, ASTE1, GLS, ZNF511, RAB29, TM9SF3, ENOSF1, TSPAN31, SCPEP1, ZBTB38, TM9SF2, TMEM106A, MMEL1, TMEM141, CD164,
CASP6, IHH, LCOR, AMN, CEP350, GPR160, MELTF, FER1L6, FUCA2, NHERF1, MAF, LZIC, MYO7A, SLC30A1, SLC5A3, KLC4, BDH2, PYY, CLCN5, PLAGL2, HNRNPH2, TPH1, GUSB, ATP1A1-AS1, SLC7A7,
POFUT1, ATRN, CACNA1D, DGAT1, MALSU1, NBR1, WASL, ERAP1, GALC, VPS35, ACVR1B, BCLAF3, MCOLN3, OAT, SPTLC3, GALNT4, ALDH18A1, MIA2, POC1B-GALNT4, SMPDL3A, EDA, HADH, SNAP23, LBX2, GALNT1,
MTMR11, LIPA, CALML4, COX11, SCARB2, PRODH, MUC3A, FMR1, LASP1, ATP6V1B2, ZNF764, GCNT1, ADD3, SLC44A3, RAB11FIP1, RAVER2, GRN, RMND1, ALDH1B1, BEST4, CILK1, SYCP3, GARIN5A, ETNK1, MTTP,
PCSK5, GLCE, SLC39A11, ARL15, DRC12, ZNF415, GBP3, IL10RB, MAGEH1, FLCN, REEP6, ACE, CANX, FN3K, RALB, SLC36A1, SLC3A1, SLC35D1, USP37, CTSB, DPP4, ENTPD7, EPHX2, C1QTNF12, PEPD,
ZNF347, NPTN, MYO7B, CAPN12, ACVR1C, ID2, CNDP2, PDZD7, GGT1, RAB3D, LPGAT1, IPMK, OSBP2, PHETA1, DHRS11, PBDC1, SELENOP, TMEM144, NPC1L1, COMMD10, GIPC2, CD2AP, UNC5CL, CHKA, PBLD,
SHBG, AP1AR, ESPN, FCGBP, PLEKHB2, LNX2, DDI2, P2RY4, TPP1, FAM3C, LCN12, ABCA5, ELOVL7, VILL, PLAGL1, ZNF552, NIT1, TMEM253, OGG1, FAM135A, SLC39A4, LRRC66, ATP1B3, PRXL2B, SCRN2,
NBAS, SPATA25, UGT8, APOA1, P2RY6, GPR35, SLC46A1, ANKDD1B, ARRDC4, MARCHF8, SLC39A5, SPG21, TEP1, FOXP4, CCNG2, TMEM86B, PADI2, ASAH1, APPL2, ARID3A, TMEM170A, TRPV3, CD68, FCGRT, LGR5,
TMEM74B, BPHL, SLC23A3, TPRG1L, MYH3, KLHL13, PIGZ, ARHGAP17, CGREF1, TMEM41A, HDHD3, NHEJ1, BAIAP2L2, MST1, EXOC3, STRADB, ZNF189, DNMBP, CEBPA, TFEB, MYO6, SLC26A11, HEBP1, SLC12A2, MYL5,
TJP2, TMEM79, LRRC75A, NHSL1, GK, ST20-AS1, ATP1A1, SLC5A11, ARHGAP12, TRIM32, GLB1L, SUSD2, GATAD1, SRI, OARD1, PHOSPHO2, CROT, DPY19L4, ERBB3, ANPEP, FUT4, NABP1, ANO7, TMED7, DHRS7,
PSPH, ENTPD5, DUSP16, SOS1, BKGD, PLEKHG6, PRELID2, KIF3B, MACIR, DGAT2, HOOK2, SUCLG2, CIMIP2A, AQP11, FHIP1B, BRPF3, TMC4, AMDHD2, LMBRD1, AVL9, ANXA4, AKAP7, CYSRT1, PGM3, MOV10,
SEMA4G, GCHFR, ZFP62, SCP2, NR1H3, RAB11FIP3, DAB1, TNFSF10, DNAJC16, CPS1, ABHD17C, HEPH, GALM, B4GALT4, PIGM, FMO4, PIK3CB, MUC12, C8G, MGAT2, TSPAN13, GPR157, GLYCTK, ABCC6, PGPEP1,
MAGT1, PRDM1, TRAPPC4, C1orf115, ERLIN2, ABCB1, TTC34, BACH1, COX20, GOLGB1, HSD17B14, COL27A1, KIF13B, VPS36, OAF, DYRK2, SLC44A1, SLC44A4, CDKN1C, KDELR2, OS9, PPID, ST6GAL1, CPVL, KHK,
PAPLN, SP1, SNX4, NAGS, PCYOX1L, SIAE, SLC40A1, CCDC183, CGN, RMND5A, SYAP1, SLC1A1, AIG1, CERS2, GNPDA1, UFL1, ZNF91, LGALS4, NIPAL2, GNA11, DNAJC13, PIGS, NEURL2, PGAP2, CEL,
MBOAT1, ATP6V1C2, CIB2, ATP13A4, PECR, MXRA8, PDXDC1, EMID1, NADK2, ZDHHC11, ERBB2, SLC35D2, VRK3, OCLN, AGMAT, MED14, EDEM3, PLA2G12A, ZNF320, GRTP1, RAB1A, GLMP, MYORG, PPP1R3B, PRR5L,
H6PD, MACC1, SSX2IP, SLX1B, HKDC1, FTCD, FGFR3, GAB1, ACY1, LMTK1, SFXN3, MGAM, CES2, SLCO4C1, NIPAL1, RBKS, ZNF587, ABHD15, SACK1E, MTMR4, CHPT1, HSD17B11, MYL11, SATB2, ACOX2,
TMEM92, MFSD8, CEACAM19, ITPKA, KMT5B, SLC2A13, TMEM220, CARMIL1, ATP7B, XYLB, GPD1, IFI30, GIGYF2, COX7A2L, SLC35F5, CAAP1, FAM13A, POLR3H, LMBRD2, GLOD4, PKN2, SPDEF, TNFRSF11A, CDS1, FCHO2,
FEM1B, BMP8B, PDGFA, XIAP, SAT2, SLC2A8, TOB2, PRR13, DOP1A, ROCK2, SOCS6, NOL4L, ASS1, NT5DC1, PLEKHH1, CA13, COX19, COL14A1, PPARA, HIF3A, WNK4, ACP2, SMIM15, SULT1A4, PCYOX1,
SMAD7, TMED4, SNX30, TMEM164, PLCB3, RNASEL, TOMM70, XKRX, PPP4R3B, SH3RF1, SGK3, GLYR1, TTC38, MST1L, PIWIL2, FCSK, GK5, RGL1, P2RX4, C2CD5, GOSR2, EPCAM, ZSCAN30, GGTLC2, MXD3,
CNNM4, GCC2, GOPC, CRYL1, SLC39A14, BRF2, PIWIL4, RALGPS1, GCNT4, RENBP, TKFC, TSPAN3, TNNC2, ZNF664, ZNF395, CEBPG, PAQR8, NDFIP2, LGALS3, TMEM87B, DECR2, CNKSR3, SPIRE2, NEO1, VPS4B,
STX3, SLC35G1, PDLIM1, FXYD2, DNPEP, SUOX, ATP8B1, STAU1, SOX6, CTR9, ABCB10, KIAA2013, MAP3K13, SEC24A, CAMK2N1, PLLP, CLN3, PLEKHA7, MAN1A1, SULT1A3, HEXA, MT1F, F11R, APOM, SKAP2,
ZNF268, TBCEL, MMUT, BEST1, LRP5, SNX5, ASL, RAPGEF5, QPRT, RAB42, INAVA, MINPP1, SIGLEC11, ABCD4, USP12, TMEM254, SURF6, ZCCHC14, ATP11A, GRAMD1C, ZNF417, DERA, ARPIN, MNMIP1, AFG2B,
CNGA1, PPIP5K1, TRIM2, RDH10, B3GNT5, LCORL, MYO5B, MAPK13, GMCL1, LRRC1, WASHC2A, RDH5, TMEM62, NPL, B3GNT8, CPD, TMEM192, IGSF9, RNF170, MIER3, MROH7, IGF2R, DOK4, NYNRIN, PLPP5,
RCBTB1, CLINT1, TRAM1, AGAP9, COXFA4L3, EFNA4, SNX32, PHPT1, RIT1, FBF1, PTPRK, M6PR, SACM1L, ACO1, SLC5A2, DENND5B, KLHL8, KBTBD11, RAB14, SLC16A4, SH3BGRL2, C10orf95, CLDN23, AFF1, LYRM1,
ERP44, SFXN2, PAPSS2, SMPD3, CD46, PRKAB1, NPNT, SLC27A2, PLD1, SIDT2, SAPCD1, ARMCX3, KCTD3, AMDHD1, UBN1, RMDN3, DELE1, SLC25A5, ZBTB4, RBM47, CMTM8, TMC5, GGH, BRI3BP, PGRMC1,
THRB, SLC35A1, ABHD6, CATSPER2, CD163L1, CHST5, RMDN2, PRKCSH, PM20D2, WDR83, CORO2A, DCAF7, ZNF468, HOOK1, SNX2, MAX, ZNF429, PON2, SAR1B, PLOD2, FUCA1, JUN, PDP1, CAPN3, FBXO17,
MARVELD3, CCDC47, TBC1D13, NRARP, SERINC4, LTBP4, IVNS1ABP, TRPM6, KLF5, LY75-CD302, WASHC4, PTGR3, ACSL5, NUDT12, SEL1L, SLC60A2, CFAP43, HSP90B1, PAQR7, ATP9A, HCN3, PAFAH2, PLPP6, SEPHS2, ERLIN1,
PNKD, CNKSR1, SLC25A1, CHMP2B, ZNF33B, TMEM260, GALNT8, TMEM181, ZNF69, PARP4, GNRHR2, SLC2A5, LY75, EPSTI1, SDCBP2, CTNNB1, CLDN4, EZR, TPT1, FUT8, GFPT1, PIP5K1B, CERS6, PCK2, MACROH2A1,
GET4, ZNF12, CLDN7, IL18BP, ACSF2, STX7, ACKR3, C5, ZNF703, GRAMD1B, ABCC2, COBLL1, MAPK14, ACSS1, SLC12A8, PTPRF, TMEM52, ZNF572, IRF2BP2, CERT1, PHRF1, CTAGE8, HBG2, UBE4A, G0S2,
FOS, RNF114, GALNT12, BTBD7, KIAA1217, ZDHHC9, PTTG1IP, ABI3BP, FBXO9, TTC31, EEF2K, C1orf220, NRIP1, NOP9, SLC38A10, DNAJC9-AS1, SPATA22, AGAP10P, ACP5, ZNF780B, PDZD8, ZNF506, NDRG1, SYTL2, KLF3,
FDX1, SLX1A, SUCLG1, ARSD, RELL1, PANK3, DOCK5, AQP7, ZBED1, TSHZ1, IFNGR2, ALDH5A1, CYP4V2, STARD5, CLCN2, CTPS2, COL16A1, FBXO2, TPCN2, MTHFS, C6orf120, PHF3, JRKL, ACOX1, DHDH,
ATP8A1, PPFIBP2, SOX30, PPP2R5D, MARVELD2, GOLM1, ELF3, PTP4A1, GALK1, ARL1, SLC22A23, AKAP1, CAPN7, DENND1A, ELAPOR1, LRRC3, CDK10, COL2A1, ENGASE, TOMM20, EML4, CTNND1, CMTM4, LACTB2, DLEC1,
HIC2, MPZL3, ETS2, ACOT11, ELL3, ADAMTS14, TM9SF4, AGGF1, GALNT5, FARP2, IL34, SLC12A7, IFNAR1, MANSC1, IGBP1, PLCE1, LETMD1, FNDC3A, TSPAN6, SLC25A15, ZNF334, SLC5A6, SERPINB6, UBXN4, ELMOD2,
SLC11A2, STX17, ST14, NT5C3A, GPALPP1, GDI2, TRIQK, DENND11, TOR1AIP2, PITPNA, TMEM38B, TTC39B, DEPTOR, ZNF502, TMBIM6, SYNJ2BP, SRC, TRPV1, MSLN, USP51, ACVR2A, RAG1, ERMAP, HSD17B8, CISH,
PALS1, TOM1L1, MLEC, ZNF224, CES3, C9orf152, NSUN7, ECHDC2, NIT2, HMGCL, RSPH3, SNX22, CIDEB, FRK, F2RL1, ARHGEF10L, SPAST, MAN2A1, TMEM256, CIBAR1, DIPK2A, AFG1L, ACTN4, NBR2, TAB3,
NCBP3, PNCK, TBC1D8B, IARS2, MME, FAM111A, ARHGEF16, SH3YL1, DCAF11, RET, C9orf40, WASHC2C, B3GNT4, ZNF575, GPC3, AGPAT2, ACAD11, PRXL2A, DQX1, RIBC2, N4BP2L2, EPS8L2, PKIB, NPC2, NCOR1,
SLC25A40, CCDC24, EDNRB, ETNK2, MYO15B, HAL, RRBP1, HS2ST1, ACBD5, TMEM106C, PCNX1, STARD10, KDM4A, GCLC, ABHD11, RNF19A

Low expression (990):
SPEF1, PFKFB3, H4C3, GNB5, SEMA4F, SLC41A1, ST6GALNAC6, CACNB1, BAG2, HES7, UBE2Q2, DENND5A, NTAN1, RSU1, ROPN1L, TSPAN4, NXPE3, CCZ1B, TTL, MYO5A, USP35, EID2B, A1BG, CCNA1, RMC1,
AK1, CCZ1, DGKG, PANX2, PITPNC1, NIN, ST3GAL4, PDE6D, KLHL17, CORO6, PHKA1, ADAMTSL4-AS1, SLC35G5, USB1, FOXD4L1, IMPDH1, KCTD2, UBAC1, PER3, ST3GAL3, FOSL1, FADS3, HABP4, NCDN, FADS1,
SPAG4, GFOD1, TRNAU1AP, MICU3, NAA10, C1orf216, CCR10, TRIB3, GFOD2, ARL8A, ALDH4A1, PCOLCE2, NTAQ1, TMCC2, RTN2, FTSJ1, FPGS, MED27, BPGM, HIP1, ABCA7, PORCN, KCNJ5-AS1, KPTN, PLAUR,
ATP6V0E2, ENO2, ARMC12, TCFL5, TSPO, GSS, SRA1, RAD21L1, INPP4A, PIP4P2, CAMTA1, MPV17L2, SLC17A7, PINX1, NRBP2, PDCD2L, TATDN3, DNAJB5, C19orf47, HBEGF, SLC25A12, WDR91, STIMATE, BLVRA, RANGRF,
CLTCL1, RWDD1, SGTB, EIF2B4, POLR2F, LSM10, DYNC1I1, PPFIA3, SLC6A16, PANK2, TBCB, KCMF1, LYRM4, NEIL2, GPR3, ABTB2, QKI, CMSS1, DRC9, SLC2A6, EID2, HAGHL, CTU2, STIMATE-MUSTN1, PPP1R18,
PPP1R3F, ANAPC7, MAP3K3, TBC1D22B, RNF166, CHCHD6, RPUSD3, LPCAT1, KATNAL1, C17orf67, SLC39A3, DSTYK, C12orf43, MAPKAP1, H4C2, ATP6V1E2, METTL22, UFD1, ST6GALNAC4, DTD1, DDA1, CCM2, BNIP1, NT5C3B, MSANTD3,
SRP19, DNASE2, RABEPK, USP31, SCNM1, PRSS27, AAK1, SRM, MICA, AKR1B1, NOPCHAP1, ATP8B2, ELOC, GRM2, ANKRD33B, ALDH8A1, NTNG2, CPSF4, MUSTN1, F12, KLK14, H1-4, HIKESHI, SLC36A4, KLHL18,
ABHD8, FOXK2, ADM5, LRWD1, TIMM23, OTOA, KLC1, COPS9, SNX29, CLPB, CHST7, CCDC87, RGS19, PIP5KL1, HK1, ANAPC15, FLAD1, PLEKHD1, ZBTB17, RAD51C, CFAP96, PARD6A, EMC4, ICAM5, RNF8,
LIMK1, DGUOK, SPHK1, CAMSAP1, PSMA7, KXD1, NDUFAF5, WWC3, FREY1, ALKBH6, ATRIP, HRAS, SEC14L1, NXT1, PACC1, ITPRIP, PRR7, RBX1, FLYWCH2, PRAF2, CAPS2, CCDC163, ANKRD45, SNRNP25, CA5B,
DNAJC18, NEK10, SNU13, ABCF2, STX2, AARSD1, BTF3L4, ZNF512B, CHAC1, KCTD10, CLIP4, POLR1E, FAM219A, TANGO6, AOC2, PNMA1, ZNF668, H2AC20, CRYBB2, ARMC2, PTDSS2, BBLN, LYNX1, LOH12CR2, CA11,
CCDC13, TTLL1, ANKRD13B, XPNPEP3, SLC35D4, FNDC11, UBE2E2, RANGAP1, MAD1L1, ZNRD2, TBC1D7, PFKP, CDC42EP3, ORAI2, TBC1D25, RNASEH1, MARS1, ABCC5, MCF2, ACTR3B, FBXO42, KCNK4, MTHFD2, SNX11, TSNAXIP1,
ACSL4, THOP1, DNAJB6, ZNF34, ESS2, THADA, G6PD, MARCHF2, UBTD1, SLCO4A1, EFHB, CREM, DRAP1, RNF25, SRGAP2, ACAT1, NXPH3, DCPS, RNF130, MED19, DRC10, STIM1, PHTF1, RADIL, FHL3,
YARS1, CAB39L, RILPL2, KIF3A, CHCHD5, PSMB4, PIN1, PDCL3, PYGL, C16orf95, MAPK8IP1, ABCC1, PLXNB3, EPOP, ABCB8, BMAL1, ATP8B3, RAB3A, MAP7D3, ASNS, KLC2, ZNF185, WDFY2, HYAL3, PRKRA,
JAKMIP3, KRABD3, H2AC21, ARL4D, FYN, ZNF48, TWF2, SYCP2L, CFAP61, CEP85L, DUSP14, TTC7B, RAP1GDS1, SNRPG, HDAC8, PARVB, DOCK3, PFDN4, MICB, NCKAP5L, PIERCE1, SNN, PRSS53, L3MBTL2, HAX1,
CFAP418, RAB6B, MEIG1, AIDA, ANKRD34A, ZNF341, PGM2L1, GGT7, C2orf76, MICALL1, RBMX2, CHN1, WRAP73, ACOT9, LPIN1, SLC30A3, RNF10, NDRG3, UPK3B, LURAP1, SLC27A1, KATNA1, MTSS2, EIF2B3, LSM12,
HBS1L, POLR2J, SMIM29, POLR3F, FAM229B, MAD2L2, TSPYL2, RND2, TBPL1, FAM53A, WDR25, HOMER2, NSMCE3, FHOD1, AHNAK2, CDKN2D, CHST10, PTHLH, C12orf57, ACTR1A, SLC48A1, DDX19A, EIPR1, GPAT4, TDRKH,
KCNC4, H4C4, FBXO10, NKIRAS1, NAIF1, SNPH, KTN1-AS1, GAS2L1, CCDC85B, CCDC116, BOP1, DHX30, SPMIP8, BCL6, NSMCE2, BMPR1B, ULK4, BBC3, USP18, C16orf86, TTC21A, PLEKHM2, SCN1B, P3H1, PIGQ,
NDUFS8, WIPI2, LINC02693, C8orf58, MFSD2B, PPM1N, SMYD3, USP32, CEP170, COPS8, RHEBL1, CFAP54, RAB12, TEX29, MSN, SETD7, POLB, CHLSN, BORCS5, EIF5A, NUTM2D, SYNGR3, TM4SF19, NMB, MCHR1,
CIART, ARTN, TAF3, TREX1, ADRM1, ELP6, METRN, SERGEF, GDI1, C8orf33, PODNL1, BICD2, RHEB, SPACA9, CCNQ, CHST12, LY6K, DIRAS1, UIMC1, NDRG4, MSANTD1, ZMYND10, SETMAR, CCDC17, SLCO3A1,
UST, TIMM10, GNB1L, RGS9BP, ANKRD39, ST3GAL5, PRH1, ADA, C11orf91, CDK5, DNM3, KYAT1, NT5M, BMERB1, WDR74, MPP3, STPG4, CCDC167, TMPRSS5, EGR3, RIC8A, HSD11B1L, MFSD12, WDR47, TEDC1,
SPIRE1, OSCAR, FUNDC2, NAA80, IPPK, MAP2K1, BAG3, BORCS8, FICD, ADISSP, ZDHHC18, RPA4, SLC41A3, MAPRE2, SUV39H1, POLR3K, SURF2, CNN2, CHST11, MAP4K4, GTPBP2, NAT14, UPP1, NRIP3, FAM216A,
NUTM2E, GNAZ, GRK4, DPM2, MAP1LC3B, BSCL2, PCBP3, APOO, CMC2, MAP3K6, VAX2, PPME1, SH2B2, RNF216, H2BC6, PHAF1, DLG4, AACS, NDUFAF4, ADRB2, NR4A3, ATAD3A, TCP10L, LY6G5C, ZBTB20,
C19orf73, SLC4A11, CFAP45, CERS5, HDAC4, SRXN1, SLC27A5, IL9R, RAB30, LIX1L, PSAT1, CLEC16A, EP400P1, INPP5K, AP1M1, PTS, GEMIN2, XPOT, C16orf46, GMPR, COA8, DEAF1, PCGF6, ZFAND2A, EVC2,
ZNF71, NKX3-1, NPAS1, FAM182B, HCN2, QTGAL, SARNP, PDLIM7, PTRH1, PDE4A, PDIA2, LRP8, DZIP1L, TRIM37, RAB33A, AEN, FDFT1, ZC3HC1, RPP30, CIMIP5, RAB35, TRIM62, MCUB, NHP2, RARG,
FAIM, PIP4K2A, F8, PPFIA1, CCSER2, WDR44, TSPAN17, MTFP1, CDS2, PGBD1, ASB3, MAP6D1, RCL1, GTF3A, CSRNP2, SNAPC1, PLAAT3, FAM209B, UBE2N, ZSCAN5A, ATOSB, CFAP58, PYCR2, ZNF382, COQ10A,
SRRM3, SRF, LITAF, TOMM40, RP1L1, FAHD2B, SLC44A2, ATAD3B, CCDC112, FECH, POLR2G, HDAC9, PRXL2C, GRK6, FADS2, HAUS7, CDRT15P3, S100A2, MFGE8, MEF2B, SACS, TTLL5, USP39, THOC5, ABCA3,
ULBP2, LRRC8A, HARS1, ASB6, IKBKG, FKBP5, STK32C, CFL2, SEMA7A, NME1, EOLA2, BCKDHA, ANGPTL4, DYRK3, CDIN1, PFDN1, SSC4D, PSMD14, PPCDC, SLC35G2, GARS1, EEF1E1, FAM89B, EHMT1, ITGA5,
TMEM70, ARHGEF3, NUMBL, TPK1, GMEB2, ARMC6, THAP4, WFDC3, KIAA0930, ACBD6, PAPPA2, UBE2F, TIGAR, MEMO1, TIMM17B, MTCP1, CNBD2, PSMD9, GRM1, KLHL21, EIF4E, CBFB, NRG2, RELT, CPEB1,
RIPOR1, MAEA, RASA3, CDK2AP1, ARRDC1-AS1, FOXC1, ZCCHC17, COQ3, HAPLN3, CFAP161, PTPN1, EHD3, PEA15, SLC25A22, CSRP2, FGF11, TARBP2, FAM220A, C2CD3, GZF1, NDUFAF8, VCF1, B4GALT7, CCDC81, MOSPD3,
NFATC1, NF2, TNFRSF8, MRPL58, VKORC1, MARK3, SWI5, BUD31, AKT3, B9D2, FRS3, MYG1, EXTL3, ALKBH2, CCL27, PELI3, DOK3, KDM2B, STEAP3, AGPAT4, ASB1, PHF21A, CAND2, POC5, ARHGEF10,
ZNF771, ZNRF1, SPATA33, KIF3C, ARHGDIG, GALNT14, DCTN3, EMD, DNTTIP1, LMAN1L, C3orf18, GABBR1, TMEM11, TIMM22, ZNF474, CSPG5, WRAP53, FXN, PSMD13, NLGN2, LINC01547, CARS1, LEPR, TXNL4A, MAP4K2,
LRRC8C, ADAM15, IFT57, IFFO2, PPP1R14B, CKLF-CMTM1, CAP2, COPS6, GNMT, CNTNAP1, ATAD3C, DIABLO, DGKA, FBXL18, PSMB6, RAP2B, ARHGEF4, DHX37, NPHP1, SLC10A4, BOK, IMP4, PLEKHF1, TREX2, WDR53,
SSU72, SLC9A5, KIF9, TIMM17A, PSMD3, MRAS, C1orf159, BCL7B, PIAS3, MAP3K10, DRG2, ANO8, ZNF385A, TUBB6, ZNF746, PBX3, MAP7D1, UBA3, IL20RB, GPATCH11, TMTC1, TNFSF9, BANP, EMP3, PLPP2,
ZNF778, RGS20, NPTX1, ASCC1, RRS1, PRMT1, MGARP, NSMF, POLR2E, RIMBP3, M1AP, CCN3, ARHGAP22, IRAK2, KLHL22, TLE6, BOLA3, CDK5R1, KCTD17, DOCK4, PPP2R5B, UPK1A, GPN3, NDUFS3, NUP93,
SERPINE1, RTN4IP1, CDK5RAP1, NETO2, LINC01465, CCDC74A, EIF2AK4, COX6B2, ZC3H18-DT, AMZ2, KLHL25, CLPP, MIA, SLC38A2, GTF2A2, CD40, RTN4RL1, NNMT, HMBS, GAD1, MLF1, TMEM38A, TBC1D4, H2BC26, HAUS2,
EIF4EBP1, CRELD2, DZANK1, HDAC7, ASPNAT, LATS2, ZNF653, DLGAP3, IZUMO4, UQCC6, TPRG1, POLD2, LRRC14, RILPL1, IGFLR1, ELP4, EVA1C, ARL13B, PEX39, CUEDC2, WDR4, GAREM2, CFAP251, COL8A2, ZNF324,
MPP2, NPLOC4, BAK1, CILP2, NARF, H2BC15, MED21, PSMC1, TEX14, CMC4, PLEKHG2, CAMK2N2, FLNA, CDK16, USP44, PHTF2, IRGQ, OTUD7A, HUS1B, FAM151B, HIPK4, TCEA2, AKIP1, ACER3, FAM228A,
SGTA, DENND2C, NOL3, DCXR, DPY19L1, ZNF559, SENP3, ZNF589, DDX10, SYN3, RRP7A, ETV2, TIMM44, SLC39A6, SLC4A3, TMEM163, PSMB3, LSS, DPH7, ERI3, LIAT1, EMC8, CD320, FGFRL1, TRIM46,
GFAP, HSD17B7, YWHAH, QTMAN, GTF2H5, ANAPC11, ZNF593, FAM120C, TSSK6, GPR21, SMIM12, MDP1, DTNB, ZMYND19, ARL6, COPS7B, C9orf78, SUMO4, CRY1, HINT2, ZNF460, BANF1, YIPF1, PBX4, AMIGO1,
ITGA2B, UBE2E3, KLF12, FZD9, SLC35E3, ADCK1, RNF41, COPS3, OPRL1, MIR4763, SLIT1, ZNF335, CSNK1E, SPEG, LRSAM1

Gene list: Fetal_Intestine_Small
